Organism: Homo sapiens
Source: Gene Ontology annotations
Aspect: biological process
Evidence codes: IDA direct assay

Genes annotated directly (1):
- DGUOK (deoxyguanosine kinase): involved in, IDA PMID:19221117

GO term: dAMP salvage
Any process which produces a dAMP from derivatives of it, without de novo synthesis.
Identifier: GO:0106383
Parent terms: is a dAMP biosynthetic process; is a purine deoxyribonucleotide salvage
